Organism: Xenopus laevis
Source: Alliance of Genome Resources disease annotations
Evidence codes: IEA electronic annotation

Associated genes (2):
- diaph1.S (diaphanous related formin 1 S homeolog): implicated via orthology, IEA based on DIAPH1 (Hsa)
- diaph1.L (diaphanous related formin 1 L homeolog): implicated via orthology, IEA based on DIAPH1 (Hsa)

Disease: autosomal dominant nonsyndromic deafness 1
An autosomal dominant nonsyndromic deafness that is characterized by low frequency progressive hearing loss and has material basis in mutation in the DIAPH1 gene on chromosome 5q31.
Identifier: DOID:0110541
Synonyms: autosomal dominant deafness 1; autosomal dominant deafness 1, with or without thrombocytopenia; AUTOSOMAL DOMINANT NONSYNDROMIC HEARING LOSS 1; DFNA1; hereditary low frequency hearing loss 1; Konigsmark syndrome
Parent terms: is a autosomal dominant nonsyndromic deafness
